Organism: Saccharomyces cerevisiae S288C
Source: Saccharomyces Genome Database phenotype annotations

Genes whose perturbation gives this phenotype (1):
- APN2 (DNA-(apurinic or apyrimidinic site) lyase APN2): null, classical genetics PMID:10022867

Phenotype: resistance to chemicals: normal (phleomycin D1)
Parent terms: is a resistance to chemicals: normal
